HMGN3 (high mobility group nucleosomal binding domain 3)
Homo sapiens, TransmiR v3, ChIP-seq

Level 1: binding at a predicted promoter (60):
- hsa-mir-6770-2
- hsa-mir-3680-2
- hsa-mir-4522
- hsa-mir-636
- hsa-mir-4660
- hsa-mir-5194
- hsa-mir-663a
- hsa-mir-4687
- hsa-mir-1225
- hsa-mir-144
- hsa-mir-4252
- hsa-mir-5004
- hsa-mir-3200
- hsa-let-7f-1
- hsa-mir-6081
- hsa-mir-27b
- hsa-mir-24-1
- hsa-mir-4736
- hsa-let-7d
- hsa-mir-10397
- hsa-mir-7854
- hsa-mir-10396a
- hsa-mir-3180-3
- hsa-mir-12136
- hsa-mir-9903
- hsa-mir-6859-2
- hsa-mir-1183
- hsa-mir-451a
- hsa-mir-3648-2
- hsa-mir-10399
- hsa-mir-3188
- hsa-mir-1538
- hsa-mir-3180-2
- hsa-mir-1234
- hsa-mir-340
- hsa-mir-4677
- hsa-mir-3178
- hsa-mir-1303
- hsa-mir-4732
- hsa-mir-612
- hsa-mir-1302-3
- hsa-mir-11401
- hsa-mir-6508
- hsa-mir-3180-1
- hsa-mir-6504
- hsa-mir-6796
- hsa-mir-6511a-2
- hsa-mir-1255b-2
- hsa-mir-5690
- hsa-mir-23b
- hsa-mir-4515
- hsa-mir-12127
- hsa-mir-6798
- hsa-mir-3190
- hsa-mir-1302-10
- hsa-mir-3180-5
- hsa-mir-4666a
- hsa-mir-6516
- hsa-let-7a-1
- hsa-mir-12128

Level 2: binding at a promoter supported by high-throughput data (103):
hsa-mir-103a-1 hsa-mir-1226 hsa-mir-1236 hsa-mir-1238 hsa-mir-126 hsa-mir-1273c hsa-mir-1278 hsa-mir-1290 hsa-mir-1302-5 hsa-mir-1306 hsa-mir-130b hsa-mir-17 hsa-mir-1825 hsa-mir-185 hsa-mir-18a hsa-mir-1908 hsa-mir-1914 hsa-mir-19a hsa-mir-19b-1 hsa-mir-20a hsa-mir-210 hsa-mir-2278 hsa-mir-29b-2 hsa-mir-29c hsa-mir-301b
hsa-mir-30b hsa-mir-30c-1 hsa-mir-30d hsa-mir-30e hsa-mir-3115 hsa-mir-3128 hsa-mir-3150a hsa-mir-3177 hsa-mir-3618 hsa-mir-3620 hsa-mir-3651 hsa-mir-3662 hsa-mir-3680-1 hsa-mir-3684 hsa-mir-3917 hsa-mir-3922 hsa-mir-4315-2 hsa-mir-4467 hsa-mir-4485 hsa-mir-4512 hsa-mir-4639 hsa-mir-4644 hsa-mir-4646 hsa-mir-4651 hsa-mir-4663
hsa-mir-4668 hsa-mir-4695 hsa-mir-4738 hsa-mir-4761 hsa-mir-4804 hsa-mir-486-1 hsa-mir-5001 hsa-mir-5090 hsa-mir-5091 hsa-mir-558 hsa-mir-5581 hsa-mir-5695 hsa-mir-5697 hsa-mir-576 hsa-mir-586 hsa-mir-590 hsa-mir-591 hsa-mir-593 hsa-mir-6070 hsa-mir-6079 hsa-mir-6124 hsa-mir-6125 hsa-mir-628 hsa-mir-640 hsa-mir-647
hsa-mir-6511a-1 hsa-mir-6511b-1 hsa-mir-6514 hsa-mir-6741 hsa-mir-6748 hsa-mir-6759 hsa-mir-6770-1 hsa-mir-6770-3 hsa-mir-6775 hsa-mir-6802 hsa-mir-6803 hsa-mir-6804 hsa-mir-6816 hsa-mir-6835 hsa-mir-6840 hsa-mir-6849 hsa-mir-6855 hsa-mir-6859-3 hsa-mir-6861 hsa-mir-6874 hsa-mir-6882 hsa-mir-762 hsa-mir-765 hsa-mir-7855 hsa-mir-877
hsa-mir-92a-1 hsa-mir-937 hsa-mir-939
